Organism: Mus musculus
Source: Mouse Genome Informatics, Mammalian Phenotype annotations of single-gene genotypes

Genes whose perturbation gives this phenotype (10):
- Ptger1 (prostaglandin E receptor 1 (subtype EP1)): Ptger1<tm1Sna>/Ptger1<tm1Sna> PMID:17967902
- Nfatc1 (nuclear factor of activated T cells, cytoplasmic, calcineurin dependent 1): Nfatc1<tm1Glm>/Nfatc1<tm2Glm> PMID:9462518
- Clnk (cytokine-dependent hematopoietic cell linker): Clnk<tm1Rygo>/Clnk<tm1Rygo> PMID:16439675
- Clec4e (C-type lectin domain family 4, member e): Clec4e<tm1Tks>/Clec4e<tm1Tks> PMID:23602766
- Fcer1g (Fc receptor, IgE, high affinity I, gamma polypeptide): Fcer1g<tm1Tks>/Fcer1g<tm1Tks> PMID:23602766
- Dpp3 (dipeptidylpeptidase 3): Dpp3<tm1d(EUCOMM)Hmgu>/Dpp3<tm1d(EUCOMM)Hmgu> PMID:31295380
- Fgr (FGR proto-oncogene, Src family tyrosine kinase): Fgr<tm1Hev>/Fgr<tm1Hev> PMID:16439675
- Ifnar1 (interferon (alpha and beta) receptor 1): Ifnar1<tm1Agt>/Ifnar1<tm1Agt> PMID:10209048
- Clec4d (C-type lectin domain family 4, member d): Clec4d<tm1.1Shoy>/Clec4d<tm1.1Shoy> PMID:23602766
- Traj18 (T cell receptor alpha joining 18): Traj18<tm1.1Kro>/Traj18<tm1.1Kro> PMID:26075912

Further genes annotated to more specific terms (251):
1700016L21Rik, 5730403I07Rik, Adamts14, Adamts2, Ahnak, Aim2, Apoe, B3gnt6, Bcl3, Bhlhe41, Birc2, Birc3, Btla, Cacnb3, Cacnb4, Cadm1, Card11, Carmil2, Casp12, Ccdc88b, Ccl2, Ccl5, Ccr1, Ccr2, Ccr4,
Ccr5, Ccr6, Cd160, Cd19, Cd1d1, Cd247, Cd274, Cd276, Cd28, Cd69, Cd7, Cd74, Cd86, Cimap2, Clec4b1, Clec4f, Clec4n, Cmah, Comt, Crtam, Ctla4, Cxcl10, Cxcl16, Dhx58, Dmd,
Dtx1, Dusp10, Dusp22, Dusp4, E2f1, Ebi3, Efs, Erap1, Fads1, Flg, Flt3, Foxn1, Fpr2, Fyn, G6pc2, Gadd45b, Gadd45g, Gimap5, Gm36723, Gnai2, Gpr15, Gpr34, H2-DMa, H2-M3, Havcr2,
Hcst, Hdac11, Hif1a, Hrh1, Hsp90aa1, Icos, Icosl, Ido1, Ido2, Ifnar2, Ifnb1, Ifng, Ifngr1, Igha, Il10, Il10rb, Il12b, Il12rb1, Il13, Il13ra2, Il15, Il17a, Il17c, Il18, Il18bp,
Il18r1, Il19, Il1b, Il20rb, Il21r, Il23a, Il27, Il27ra, Il2rg, Il34, Il4, Il5, Il6, Il6st, Irf1, Irf8, Itgax, Itgb2, Itk, Jak3, Klhl22, Klrc1, Klrk1, Lat, Lat2,
Lcp2, Lgals1, Lig4, Lta, Lyg1, Map3k4, Map4k3, Mapk14, Mapkapk2, Marco, Mark2, Mbp, Mefv, Mir125a, Mir146, Mir155, Mir21a, Mir378b, Mirc14, Mirc33, Mmp9, Mst1r, Muc2, Myd88, Nfatc2,
Nfatc2ip, Nfil3, Nfkbid, Nlrp10, Nlrp3, Nme2, Nos2, Npy1r, Orai1, Pdcd1, Pdcd1lg2, Pdlim2, Pecam1, Pigr, Pik3cg, Pilrb1, Pip4k2c, Pla2g2d, Pla2g4a, Plcg2, Pou2af1, Pparg, Ppp3ca, Prdm11, Prf1,
Prkcq, Prkd2, Psmb10, Ptger4, Ptpn2, Pycard, Rasal3, Rcan1, Retnlb, Rftn1, Rhbdd3, Ripk2, Rnf128, Rnf19b, Rnf20, Rnf43, Rsad2, Sash3, Sesn1, Sh2d1a, Sh2d1b1, Sh2d1b2, Sh2d2a, Sit1, Skap1,
Slc33a1, Slfn8, Socs2, Socs4, Spp1, Sstr4, Stat1, Stat4, Stat6, Stk17b, Stk4, Stx11, Tarm1, Tbx21, Tcra, Tcra-J, Tespa1, Tgfb1, Thbs1, Timd2, Timd4, Tlr9, Tnf, Tnfaip8l2, Tnfrsf13c,
Tnfrsf14, Tnfrsf1b, Tnfrsf21, Tnfrsf9, Tnfsf10, Tnfsf11, Tnfsf12, Tnfsf13, Tnfsf14, Tnfsf4, Trim27, Trpm2, Tsc22d3, Tslp, Tyk2, Tyrobp, Usp18, Usp25, Vav1, Vipr2, Vsir, Vtcn1, Xcr1, Zbtb7b, Zc3h12a,
Zfp683

Phenotype: abnormal interferon-gamma secretion
anomaly in the production or release of the major interferon produced by mitogenically or antigenically stimulated lymphocytes that is involved in immunoregulation
Identifier: MP:0008559
Synonyms: abnormal gamma-IFN secretion; abnormal gamma-interferon secretion; abnormal IFN-gamma secretion; abnormal interferon type II secretion
Parent terms: is a abnormal interferon secretion
Child terms with annotated genes: increased interferon-gamma secretion (123); decreased interferon-gamma secretion (152)
